Gene list: siRNA binding
Species: Homo sapiens
Database: Harmonizome dataset GO Molecular Function Annotations 2023
Description: Interacting selectively and non-covalently with a small interfering RNA, a 21-23 nucleotide RNA that is processed from double stranded RNA (dsRNA) by an RNAse enzyme. (Gene Ontology, GO_0035197)
Link: http://amigo.geneontology.org/amigo/term/GO:0035197
Set type: molecular function
Association: gene-molecular function associations from curated gene annotations
Measurement: association by literature curation

Genes (10):
ARB2BP, DICER1, ARB2A, AGO2, TLR7, TARBP2, PRKRA, FMR1, DHX9, TLR9
